Organism: Homo sapiens
Source: Harmonizome dataset CTD Gene-Chemical Interactions
Set type: chemical
Association: gene-chemical associations by manual literature curation
Measurement: association by literature curation

Genes (334):
ABHD11, ACAA1, ACOT7, ACTA2, ADAMTSL3, ADORA1, AFF4, AHCTF1, ALG9, ANKRD13C, ANKRD13C-DT, AOC1, ARF1, ARID2, ARMC8, ARNT, ARSB, ATPAF2, ATRX, AURKB, AZI2, B3GALNT2, B4GALT7, BABAM2, BAG5,
BCL2, BCL7C, BRAF, BTG3, C2CD5, C5, CAND1, CASP2, CASP3, CAT, CCDC30, CCDC82, CCDC93, CCL2, CCND1, CCSER2, CD33, CD4, CDK13, CDKN1B, CENPU, CEP63, CEPT1, CGA, CLPB,
COQ4, COX5B, CPM, CPNE1, CRELD1, CRTC3, CSF2, CSF3, CSNK1E, CXCL8, CYP1A2, CYP2E1, CYP3A4, DAB2, DACT3, DCBLD1, DDI2, DHX8, DLG1, DNAJC15, DNAJC4, DOCK4, DOLK, DUSP19, EGLN3,
ELP6, EMC3, ENTPD5, EPG5, EPS8L1, ERCC5, ERF, ERGIC1, ERLIN1, ERLIN2, EXOSC3, EXOSC4, FADS3, FAM171B, FAM194C, FAM222B, FBXO8, FCHSD2, FDXR, FHL3, FIBP, FIP1L1, FITM2, FLOT2, FNBP4,
FNTB, FOLR1, FOS, FOXF2, GABARAPL1, GABRA1, GABRB2, GABRG2, GABRR2, GDF15, GGPS1, GLS, GNAI1, GNAI2, GNAQ, GNAS, GNB1, GPATCH8, GRK3, GRM1, GRM6, GSR, H2AC18, H3C6, H4C16,
HDAC1, HDAC2, HDAC3, HDC, HELQ, HEMK1, HINT1, HM13, HNRNPH3, HSD17B14, HTRA2, ICAM4, ICE2, IDUA, IER2, IFNA1, IFT122, IFT57, IFT88, IKBIP, IL10, IL12A, IL12B, IL13, IL18,
IL1B, IL2, IL2RA, IL4, IL6, ILK, INIP, ITFG1, ITGAM, ITM2B, JAK1, KCNC3, KCNMB4, KDM4B, KIF1B, KIN, KLHL7, LAMC1, LHFPL6, LIMK1, LIPE, LRRC23, LSM8, LTAP1, LTB,
LTC4S, LTF, LYPLAL1, MAPK1IP1L, MAPK7, MDH1, MED13L, MED16, METTL15, MGST2, MMAB, MPHOSPH6, MPO, MTG2, MTIF3, MTO1, MYC, MYO19, N4BP2L2, NAPEPLD, NBEAL1, NCK2, NDUFB2, NFKB1, NFKBIA,
NLK, NNT, NOMO1, NOS2, NQO2, NSD3, NTAQ1, NUP50, OCIAD1, OTP, PAN3, PARP1, PCP4L1, PDSS2, PEX7, PIAS1, PIAS2, PICALM, PIGC, PITPNB, PLCB1, PLEKHA1, POLR1B, POLR2F, POLR3H,
POLR3K, POMC, PPARA, PPARG, PPP4R3B, PRIM2, PRKACA, PRKRA, PRLR, PRPF38B, PYCR2, RAB21, RB1, RBM8A, RC3H1, RCC1L, RECK, RELA, REN, RFK, RFTN1, RHNO1, RHOT2, RIC3, RIPK3,
RMND5A, RNASET2, SCO2, SECISBP2, SELL, SERPINA1, SFTPB, SH2D2A, SH3RF1, SHPRH, SIRT2, SLC12A8, SLC12A9, SLC16A1, SLC25A24, SLC5A5, SLC75A1, SLMAP, SMAD2, SMAD5, SMIM7, SNAP23, SNX13, SRSF3, SST,
ST3GAL3, STAM2, STK24, STK35, SUZ12P1, TAC1, TARS2, TAS2R14, TBXAS1, TCF3, TEFM, TGFB1, TMC5, TMED4, TMEM106B, TMEM243, TMEM260, TMEM80, TMEM87B, TNF, TNFAIP8, TPP2, TRIM4, TRMT10A, TRMT61A,
TRPM7, TTC3, TTLL3, TTN, TUBA1B, TUBD1, UBFD1, UBR3, UBTF, UFM1, UVRAG, VPS26A, VPS35L, VSX1, WDR20, WHAMMP3, WTAP, WWOX, XYLB, YIPF4, YJU2B, ZBTB18, ZBTB25, ZBTB45, ZCCHC10,
ZFAND3, ZFPL1, ZNF24, ZNF26, ZNF354A, ZNF510, ZNF542P, ZNF700, ZXDC

Set: Theophylline
A dimethylxanthine having the two methyl groups located at positions 1 and 3. It is structurally similar to caffeine and is found in green and black tea. (Chemical Entities of Biological Interest Ontology, CHEBI_28177)
Link: http://ctdbase.org/detail.go?type=chem&acc=D013806
